PMC7855707 F2
Homo sapiens, Enrichr library PFOCR Pathways 2023

Study: PMC7855707
Set type: genes read from a pathway figure of a published paper
Resource: https://pfocr.wikipathways.org/

Genes (9):
IFNAR1, IFNAR2, SNX1, SNX2, SNX3, SNX5, SNX6, VPS29, VPS35
